GO term: pigment biosynthetic process
Species: Mus musculus
Database: Gene Ontology annotations
Description: The chemical reactions and pathways resulting in the formation of a pigment, any general or particular coloring matter in living organisms, e.g. melanin.
Identifier: GO:0046148
Synonyms: pigment anabolism; pigment biosynthesis; pigment formation; pigment synthesis
Parent terms: is a pigment metabolic process
Child terms with annotated genes: heme biosynthetic process (22); carotenoid biosynthetic process (1); melanin biosynthetic process (11)
Aspect: biological process
Evidence codes: IMP mutant phenotype

Genes annotated directly (1):
- Sox2 (SRY (sex determining region Y)-box 2): acts upstream of or within, IMP PMID:12036291

Further genes annotated to more specific terms (34):
- a (nonagouti)
- Abcb10 (ATP-binding cassette, sub-family B member 10)
- Abcg2 (ATP binding cassette subfamily G member 2 (Junior blood group))
- Alad (aminolevulinate, delta-, dehydratase)
- Alas1 (aminolevulinic acid synthase 1)
- Alas2 (aminolevulinic acid synthase 2, erythroid)
- Atp5if1 (ATP synthase inhibitory factor subunit 1)
- Cited1 (Cbp/p300-interacting transactivator with Glu/Asp-rich carboxy-terminal domain 1)
- Cox10 (heme A:farnesyltransferase cytochrome c oxidase assembly factor 10)
- Cox15 (cytochrome c oxidase assembly protein 15)
- Cpox (coproporphyrinogen oxidase)
- Dct (dopachrome tautomerase)
- Fech (ferrochelatase)
- Flvcr1 (feline leukemia virus subgroup C cellular receptor 1)
- Fxn (frataxin)
- Hemgn (hemogen)
- Hmbs (hydroxymethylbilane synthase)
- Hnf1a (HNF1 homeobox A)
- Mc1r (melanocortin 1 receptor)
- Myo5a (myosin VA)
- Oca2 (oculocutaneous albinism II)
- Pgrmc1 (progesterone receptor membrane component 1)
- Pmel (premelanosome protein)
- Ppox (protoporphyrinogen oxidase)
- Rpe65 (retinal pigment epithelium 65)
- Slc11a2 (solute carrier family 11 (proton-coupled divalent metal ion transporters), member 2)
- Slc45a2 (solute carrier family 45, member 2)
- Snx3 (sorting nexin 3)
- Tmem14c (transmembrane protein 14C)
- Trpc1 (transient receptor potential cation channel, subfamily C, member 1)
- Tyr (tyrosinase)
- Tyrp1 (tyrosinase-related protein 1)
- Urod (uroporphyrinogen decarboxylase)
- Uros (uroporphyrinogen III synthase)
